GO term: positive regulation of cell fate specification
Species: Rattus norvegicus
Database: Gene Ontology annotations
Description: Any process that activates or enables a cell to adopt a specific fate.
Identifier: GO:0042660
Synonyms: up regulation of cell fate specification; up-regulation of cell fate specification; upregulation of cell fate specification
Parent terms: is a positive regulation of cell fate commitment; is a regulation of cell fate specification
Regulates: positively regulates cell fate specification
Child terms with annotated genes: positive regulation of mesodermal cell fate specification (1)
Aspect: biological process
Evidence codes: IMP mutant phenotype; ISO sequence orthology

Genes annotated directly (3):
- Gfi1 (growth factor independent 1 transcriptional repressor): acts upstream of or within, ISO
- Pax6 (paired box 6): involved in, IMP PMID:11880342
- Fgf2 (fibroblast growth factor 2): acts upstream of or within, ISO

Further genes annotated to more specific terms (1):
Wnt3a
